Organism: Homo sapiens
Source: Rat Genome Database disease ontology annotations
Evidence codes: EXP inferred from experiment; IAGP association of genotype and phenotype

Genes annotated directly (2):
- ADCYAP1 (adenylate cyclase activating polypeptide 1): EXP from CTD PMID:8637627
- CHRNA3 (cholinergic receptor nicotinic alpha 3 subunit): IAGP from ClinVar PMID:25741868

Further genes annotated to more specific terms (4):
- GNB2 (G protein subunit beta 2)
- STIM1 (stromal interaction molecule 1)
- PTPN11 (protein tyrosine phosphatase non-receptor type 11)
- ORAI1 (ORAI calcium release-activated calcium modulator 1)

Disease: Miosis
Pupillary constriction. This may result from congenital absence of the dilatator pupillary muscle, defective sympathetic innervation, or irritation of the CONJUNCTIVA or CORNEA.
Identifier: DOID:9003165
Synonyms: Constricted Pupil; Constricted Pupils; Mioses; Persistent Miosis; Pupillary Miosis; Small Pupil
Parent terms: is a pupil disease
Child terms with annotated genes: Stormorken syndrome (2); Horner's syndrome (2)
